Organism: Homo sapiens
Source: miEAA, miRPathDB GO Molecular function mature

microRNAs (3):
hsa-miR-21-5p, hsa-miR-29b-3p, hsa-miR-422a

microRNA set: type III transforming growth factor beta receptor binding
